delta1
Homo sapiens, Harmonizome dataset GeneRIF Biological Term Annotations

Set type: biological term
Association: gene-biological term associations from literature-supported statements describing functions of genes
Measurement: association by literature curation

Genes (15):
CTNND1, DLG1, DLK1, DLL1, DLL4, IL6, JAG1, MIR145, NOTCH1, NOTCH2, NOTCH3, NOTCH4, POLD1, SDCBP, TNF
